Organism: Bos taurus
Source: Gene Ontology annotations
Aspect: biological process
Evidence codes: IBA biological aspect of ancestor

Genes annotated directly (1):
- MARCHF8 (membrane associated ring-CH-type finger 8): involved in, IBA

Further genes annotated to more specific terms (14):
A0A3Q1LT19 B2M BOLA-DMB BOLA-DOA BOLA-DQA2 BOLA-DQB1 BOLA-DRA BOLA-DRB2 BOLA-DRB3 CTSS F1MUR8 G5E5T5 LGMN PIKFYVE

GO term: antigen processing and presentation of peptide antigen via MHC class II
The process in which an antigen-presenting cell expresses a peptide antigen on its cell surface in association with an MHC class II protein complex. The peptide antigen is typically, but not always, processed from a whole protein.
Identifier: GO:0002495
Synonyms: peptide antigen processing and presentation via MHC class II
Parent terms: is a antigen processing and presentation of peptide or polysaccharide antigen via MHC class II; is a antigen processing and presentation of peptide antigen
Child terms with annotated genes: antigen processing and presentation of endogenous peptide antigen via MHC class II (1); peptide antigen assembly with MHC class II protein complex (11); antigen processing and presentation of exogenous peptide antigen via MHC class II (14)
